Organism: Candida tropicalis MYA-3404
Source: Gene Ontology annotations
Aspect: cellular component
Evidence codes: IEA electronic annotation

Genes annotated directly: located in, IEA (7):
- RGA2 (Rga2p)
- PAN1 (Pan1p)
- MSS4 (1-phosphatidylinositol-4-phosphate 5-kinase)
- SPA2 (Spa2p)
- ABP1 (Abp1p)
- SLA1 (cytoskeletal protein-binding protein)
- CTRG_03680 (uncharacterized protein)

Further genes annotated to more specific terms (50):
ABG1, ACT1, ARP3, BEM3, BNI1, BNI4, BNR1, BOI2, BUD2, BUD5, BUD6, CBK1, CDC10, CDC11, CDC12, CDC24, CDC3, CDC42, CDC5, CFL11, CRL1, CTRG_04661, CTRG_05269, CTRG_05626, EXO70,
EXO84, GIN4, GLC7, HSL1, INT1, IQG1, KAR9, MOB2, MYO1, MYO5, PRA1, PRM1, RAX2, RHO1, RSR1, SEC15, SEC2, SEC3, SEC4, SEC6, SEC8, SEP7, SMT3, WAL1, YPT31

GO term: site of polarized growth
Any part of a cell where non-isotropic growth takes place.
Identifier: GO:0030427
Parent terms: is a cellular anatomical structure
Child terms with annotated genes: incipient cellular bud site (11); polarisome (3); hyphal tip (37); cellular bud tip (10); cellular bud neck (27); mating projection tip (2)
